# STK11 (serine/threonine kinase 11)

Organism: Homo sapiens
Source: KEA3, BioGRID 2021 library
Content: binding partners from BioGRID

Interacting proteins (170):
ABCB5, ABRAXAS2, ADIPOR1, AKT1, ALDOB, ANP32B, AP2M1, APP, ARAF, ARG2, ARNT, ATM, AURKA, BCAS3, BECN1, BRAF, C5orf24, CAB39, CAB39L, CALM2, CBLC, CCDC136, CCDC180, CCND2, CCNE1,
CD44, CDC14B, CDC37, CDK4, CDK6, CDKN2A, CDKN2B, CDKN2C, CFL2, COPS3, COPS4, COPS5, CRY2, CSNK2A1, CTSB, CYLC2, CYP17A1, D2HGDH, DACH1, DVL2, EEF1A2, EIF2B1, EPHA2, ERBB2, ERLEC1,
ETV4, FAIM2, FBP1, FBP2, FBXL14, FBXO22, FGFR4, FKBP5, FZR1, GLIS2, GNPDA1, GRM1, GSK3B, H2AX, HERC2, HGF, HIF1A, HRAS, HSP90AA1, HSP90AA4P, HSP90AA5P, HSP90AB1, HSP90AB3P, HSP90AB4P, HSPA1A,
IGFBP3, IVD, KAT2A, KDELR2, KDM4A, KIF23, KLK7, LATS2, LEF1, LIMS1, LYPD3, MAP2K1, MAP2K3, MAP2K5, MAP2K6, MAP3K5, MAPK14, MAPK3, MAPRE1, MARK2, MARK4, MDM2, MET, MOCS2, MT-ND2,
MYC, NANS, NAT2, NEMF, NF2, PDGFRA, PDXP, PHF23, PIK3CA, PIP4K2A, PLD3, PPP2CB, PRKAA1, PRKAA2, PRSS50, PTEN, RASA1, RASSF1, RHOBTB2, RNF146, RPAP3, RPS6KB1, S100A14, SEPTIN9, SERPINB5,
SIK1, SIRT1, SMAD1, SMARCA4, SMARCC1, SNAI1, SNRK, SOX4, SPDEF, ST14, STK11, STK11IP, STK24, STRADA, STRADB, STUB1, STX17, TBC1D23, TDRD7, TEAD2, TERT, THOP1, THRSP, TNFRSF1A, TNIP2,
TNKS, TNKS2, TP53, TP63, TRIM25, TRMO, TSG101, TUBA1A, TUBB4A, UBE2D2, UBE2O, USP11, VPS72, WDR48, WDR6, WT1, XPA, YWHAG, ZNF189, ZNF510
